microRNA set: TRAPPII protein complex (GO:1990071)
Species: Mus musculus
Database: miEAA, GO Annotations indirect mature

microRNAs (21):
mmu-miR-665-3p, mmu-miR-1933-3p, mmu-miR-329-3p, mmu-miR-1247-5p, mmu-miR-24-3p, mmu-miR-3084-3p, mmu-miR-7a-5p, mmu-miR-3103-3p, mmu-miR-340-3p, mmu-miR-1956, mmu-miR-590-3p, mmu-miR-19b-3p, mmu-miR-331-3p, mmu-miR-223-3p, mmu-miR-1927, mmu-miR-5135, mmu-miR-218-5p, mmu-miR-362-3p, mmu-miR-1941-3p, mmu-miR-7b-5p, mmu-miR-3110-5p
